Organism: Homo sapiens
Source: Harmonizome dataset PFOCR Pathway Figure Associations 2024
Set type: pathway
Association: protein-pathway associations extracted from figures in published literature
Measurement: association by literature curation

Genes (10):
CDK1, CDK2, CDK4, CDK6, HDAC1, ING1, PCNA, TAF1, TAF1B, TBP

Gene list: PMC3233626__F5
NIRF interaction network (Pathway Figure Optical Character Recognition, )
Study: PMC3233626
Link: https://pfocr.wikipathways.org/figures/PMC3233626__F5.html
